Therapeutic Target Database, literature-reported target

Drugs by highest clinical status
Investigative: PMID19788238C66 (inhibitor); PMID23489211C20 (inhibitor)

Function: The signaling pathway downstream of the receptor is referred to as forward signaling while the signaling pathway downstream of the ephrin ligand is referred to as reverse signaling. Binds with a low affinity EFNA3 and EFNA4 and with a high affinity to EFNA1 which most probably constitutes its cognate/functional ligand. Upon activation by EFNA1 induces cell attachment to the extracellular matrix inhibiting cell spreading and motility through regulation of ILK and downstream RHOA and RAC. Plays also a role in angiogenesis and regulates cell proliferation. May play a role in apoptosis. Receptor tyrosine kinase which binds promiscuously membrane-bound ephrin-A family ligands residing on adjacent cells, leading to contact-dependent bidirectional signaling into neighboring cells.
EC number: EC 2.7.10.1
Class: Kinase
Synonyms: hEpha1; Tyrosine-protein kinase receptor EPH; Erythropoietin-producing hepatoma receptor; EPHT1; EPHT; EPH tyrosine kinase 1; EPH tyrosine kinase; EPH
Gene: EPHA1
Target: Ephrin type-A receptor 1 (EPHA1)
